Gene set: CDK11B
Species: Homo sapiens
Database: Harmonizome dataset NURSA Protein-Protein Interactions
Description: cyclin-dependent kinase 11B. This gene encodes a member of the serine/threonine protein kinase family. Members of this kinase family are known to be essential for eukaryotic cell cycle control. Due to a segmental duplication, this gene shares very high sequence identity with a neighboring gene. These two genes are frequently deleted or altered in neuroblastoma. The protein kinase encoded by this gene can be cleaved by caspases and may play a role in cell apoptosis. Alternative splicing results in multiple transcript variants. [provided by RefSeq, Apr 2014] (NCBI Entrez Gene Database, 984)
Link: http://www.ncbi.nlm.nih.gov/gene/984
Set type: interacting protein
Association: protein-protein associations by co-occurrence of proteins in complexes recovered using IP-MS
Measurement: protein complex by immuno-precipitation followed by mass spectrometry

Genes (1):
CDC37
